Relations of Homo sapiens SLC47A2 in curated interaction databases, through Pathway Commons

SLC47A2 interacts with RIGI (BioGRID) [PMID 32513696]; SLC22A2 (BioGRID) [PMID 31318583].